Organism: Homo sapiens
Source: Enrichr library Jensen DISEASES Curated 2025
Set type: genes associated with a disease
Resource: http://diseases.jensenlab.org/

Genes (584):
ATP1A1, MME, LITAF, MTMR2, MEOX1, SLC4A2, INPP5K, THBS2, SYT2, MTHFR, FKBP10, SGCG, CNBP, CRYAB, NLRP1, ACTA1, MORC2, TGFBR2, SGPL1, TLR3, LTA, SERPINH1, TYK2, IL21, IL13,
SMAD6, TBX6, LRP5, PDXK, CYP27B1, AIFM1, EMD, AEBP1, DPM3, FHL1, STN1, JAG1, WDR35, TRAF1, CTNNB1, PTPRC, SF3B4, POGLUT1, TNFRSF14, B3GALT6, JAG2, ALG2, AKAP13, CRPPA, COL9A1,
DNAJB6, TNFSF4, SBF1, ITGAM, TLR1, NCOA3, FREM1, SLC18A3, DYNC2H1, STAT4, DPP9, PLEKHM1, SAA2, APCS, ATP11A, CYP2R1, CD40, GATA3, CNTNAP1, ANO5, MMP2, AGPAT2, RUNX2, EFNB1, CYP26B1,
PLOD2, GATA4, ERAP1, HLA-DRB1, MSTN, HLA-DQB1, C4B, APOE, CADM3, SLC5A7, FUS, MYOT, DYSF, ASTN2, CAVIN1, ERBB3, DMPK, IFT80, MCM3AP, DNM2, TWNK, DSE, DUX4, CEP120, EXT2,
MCCC2, ABCB7, TAGAP, PADI4, DNASE1L3, HSPB3, PYROXD1, ACVR1, KBTBD13, SGCB, RRM1, LFNG, CR2, PIP4K2C, COL5A2, SPRED2, IL1A, FLNC, WDR19, DRP2, TRIP4, HLA-C, ADAMTS2, TTN, TLE3,
ATP2A1, POP1, CHAT, IFT172, ZIC1, IFNG, IL23R, IFITM5, ASXL1, TNFRSF11A, HSPA1B, CLCN7, APC, CD5, IL6, COL5A1, COL9A2, TRIM2, MICA, SYNE2, MYO9A, ARHGEF10, RXYLT1, KCNJ6, TCIRG1,
COMP, IL4, HLA-DRA, PLEKHG5, HLA-DQA2, SOX9, DNA2, LIMS2, PMP22, MATN3, DLL3, FAM13A, CACNA1S, HK1, C1R, MCCC1, DHTKD1, LARGE1, FBN2, NDRG1, AIRE, LAMA2, BANK1, RBPJ, MIF,
IL6R, KLRK1, GDAP1, TREX1, PRX, TINF2, TOP3A, PRPS1, SETX, ZFPM2, COL1A1, AFF3, IL1R1, RAB23, PDCD1, TNPO3, FLG, CHKB, LRSAM1, TRAPPC11, POMT1, FGFR1, ATP7A, DYNC1H1, SMARCAL1,
TYMP, GJB1, ODAM, SERPINF1, NFKBIL1, TNFSF11, RASGRP1, PRDM5, PPARG, EVC, CD96, EWSR1, TNNT3, CRP, CIDEC, CREB3L1, ANKH, IL11RA, TTR, TNXB, NEFH, PTGER4, LIPE, ERF, PMS2,
BTNL2, NOTCH2, COL9A3, STX17, HLA-DRB5, KLHL40, TK2, ABCC9, TTC21B, HLA-DMB, TGFBR1, SP7, B2M, WARS1, MUSK, FLNB, RAPSN, MYH6, IKZF4, FLNA, ZMPSTE24, IKBKG, SQSTM1, PXK, CFL2,
EVC2, HCN4, CCDC134, TLR7, B3GALNT2, COA7, ITGA7, FAS, DCTN2, NAGLU, NEFL, SPG11, SLC39A13, CA2, PLOD1, PRKCQ, TNF, MYL2, SCN5A, ACAN, ABHD12, CD28, JPH1, IL27, COL6A2,
NOS3, MUC5B, SLC2A9, XRCC5, FCGR2A, TENT5A, CHRND, NOTCH4, TMEM38B, DPAGT1, B4GALT7, SLC2A10, IL12B, P3H1, CAV1, DNMT1, TLR5, CTLA4, IGF1R, GARS1, SOST, IRF8, KY, HSPB8, SLC25A46,
AFG3L2, POMT2, ZNF469, GBF1, RAB7A, SLC11A1, HLA-DQA1, CSPP1, EXT1, IFT140, FBN1, CHRNA1, CHRNE, SFTPA2, GLI3, FKRP, CD58, MYH3, SVIL, COL3A1, FKBP14, TNNI2, IL6ST, SCN4A, ITGB3,
HPRT1, PRDX5, LDB3, POLG, MAPT, C4A, SHOX, POMGNT2, MCF2L, DCTN1, AGRN, RIPPLY2, IKZF3, MSX2, HNRNPDL, GJA1, TRIM32, PCYT1A, KLHL41, ZFP36L1, IRAK1, MED25, TNFAIP3, SYNE1, BLK,
MYH7, GDF5, PPP3CA, CCL21, IL1RN, PPIB, TNFRSF11B, SFTPC, GDF6, IL1R2, ADRA2A, FBLN5, NOG, MAP2K1, RIPK1, PHLDB1, BIN1, POMK, RNASEH1, MEGF8, FIG4, SH3TC2, ASPN, SLC12A6, SBF2,
CD2, CCL2, PCNT, SPTLC1, SLC25A1, KARS1, ICOS, SNUPN, ERAP2, HES7, ERG, LMOD3, VCP, ALDH1A2, RECQL4, TOR1AIP1, TRPV4, FGFR3, CLCN1, ELMOD2, RTEL1, SAA1, HLA-G, HLA-DQB2, EGR2,
HARS1, B4GAT1, HINT1, STAT3, FEV, PMP2, COX6A1, ATP2C1, HLA-A, PTPN22, C5, TMEM43, ETV1, MTM1, PLEC, REL, DOK7, ADAMTSL2, COL11A1, FGFR2, SGCD, NEB, GGPS1, PTRH2, KIF5A,
IL17A, KIF1B, DPM1, MAP3K7, COL12A1, WNT1, SURF1, TRAPPC2, POR, CLEC16A, LRP4, DSP, AARS1, COL1A2, TCF12, POLG2, COL11A2, COL6A1, CCDC78, MGME1, UNC45B, MYBPC1, ALX4, SGCA, TCAP,
FGD4, MYPN, LMNA, TRAF6, LACC1, PABPN1, PDK3, HLA-B, TAB2, BMP1, OSTM1, ITPR3, YARS1, IRF5, SNX10, COLQ, ANKRD55, SLC25A4, PLIN1, A2M, GDF3, GNB4, CCN6, PTPN2, FKTN,
OPA1, RUNX1, CHST3, CILP, CHST14, KDELR2, SPARC, VAMP1, FCGR2B, CARD14, SPG7, PDGFB, MPV17, CAPN3, SPEG, RCAN1, TPM2, IL2, XRCC6, STAC3, MESD, TRIP11, BSCL2, TOLLIP, SNAP25,
CARD9, DKC1, TRAF3IP2, GNE, FLI1, TGFB1, HLA-DPB1, ARID5B, PARN, POPDC3, DGUOK, GMPPB, MMP9, RRM2B, IL2RB, ANTXR2, PRDM1, DES, NCF2, MFN2, DAG1, GIPC1, MBTPS2, C1S, AKT2,
CHRNB1, IVD, TBXT, POLR3B, DNAJB2, ETV4, DOT1L, COL6A3, ABCG2, ABCA3, MESP2, POU3F1, SIGMAR1, RAET1L, IL16, IGHMBP2, SFTPA1, IL2RA, TSBP1, POMGNT1, ABCC6, INF2, CRTAP, BAG3, SMCHD1,
DPM2, COL13A1, GFPT1, TWIST1, COG4, HSPB1, ULBP3, UBE2L3, HMGCR, PREPL, ANKRD11, SELENON, TPM3, SFRP4, MITF, SEC24D, CAV3, SLC26A2, GOSR2, IL1B, DNASE1, TERT, LTK, P4HB, CD247,
TNNT1, RYR1, MARS1, SKI, COL2A1, SCO2, CCR6, ALG14, BET1

Set: MUSCULOSKELETAL SYSTEM DISEASE
